Phenotype: decreased histidine import
Species: Schizosaccharomyces pombe
Database: PomBase single-locus phenotype annotations
Description: A cellular process phenotype observed in the vegetative growth phase of the life cycle in which the import of histidine into the cell occurs to a lower extent than normal.
Identifier: FYPO:0001591
Synonyms: decreased histidine import during vegetative growth; decreased histidine import into cell; decreased histidine uptake; decreased L-histidine import; decreased L-histidine import across plasma membrane; reduced histidine import
Parent terms: is a decreased amino acid import during vegetative growth; is a abnormal histidine import

Genes whose perturbation gives this phenotype (3):
- avt5 (vacuolar amino acid transmembrane transporter Avt5): avt5delta (deletion, Substance quantification) PMID:20388511
- shr3 (chaperone protein Shr3): shr3delta (deletion, cell growth assay) PMID:11069779
- vba2 (vacuolar amino acid uptake transporter): vba2delta (deletion, Substance quantification) PMID:20944394
